SLFNL1-AS1 (Homo sapiens): relations recorded in curated interaction databases

SLFNL1-AS1 interacts with HNRNPH1 (BioGRID) [PMID 26760575].